Organism: Homo sapiens
Source: Enrichr library Orphanet Augmented 2021
Set type: genes associated with a disease
Resource: http://www.orphadata.org/

Genes (101):
ACTN4, AGRN, AHCY, AJUBA, ALDH3A1, ARHGAP39, ARHGEF16, ARTN, B4GALT2, B9D1, BCAR1, CASKIN2, CCND1, CCNO, CD276, CDR2L, CEP170B, CGB7, CNOT12, CTXN1, CYSRT1, DAG1, DHCR24, DHCR7, DNAAF3,
DNAAF5, DYNC2I2, EIF4G1, EPHA2, EPS8L1, ETV4, FASN, FBXW9, FDXR, FERMT1, GIPC1, GPC1, GRB7, GTF2IRD1, JAG2, JPT2, KREMEN2, LAMA5, LMNB2, LRP11, LRP5, LRRC8E, MAPK15, MCIDAS, MEX3D,
MYO1C, NHSL3, NIBAN2, NQO1, NR2F6, NT5DC2, NTF4, PACSIN3, PAK4, PCGF2, PHLDA2, PIERCE1, PKM, PKP3, PLCB3, PLEKHN1, PLXNA1, PPIC, PSCA, PTPRF, PTPRU, PYCR1, RAET1G, RHBDF1, RHOV,
RUVBL2, S100A2, SACK1H, SDC1, SEMA3F, SERINC2, SEZ6L2, SHB, SIX4, SIX5, SLC25A10, SLC4A11, SPR, TEAD3, TEAD4, TEDC2, TENT5B, TFAP2A, TLCD1, TLCD3A, TMEM54, TPBG, TRIP10, TRIP13, TUBB4B,
TUBG1

Gene set: Congenital hereditary endothelial dystrophy type II ORPHA:293603
